Organism: Homo sapiens
Source: Enrichr library BioPlex 2017
Set type: proteins that physically interact with the named protein or belong to its complex
Resource: http://bioplex.hms.harvard.edu/

Genes (34):
- ZNF687 (zinc finger protein 687)
- KCTD5 (potassium channel tetramerization domain containing 5)
- CD93 (CD93 molecule)
- ACAD11 (acyl-CoA dehydrogenase family member 11)
- KCND2 (potassium voltage-gated channel subfamily D member 2)
- PCBP3 (poly(rC) binding protein 3)
- POLRMT (RNA polymerase mitochondrial)
- RGS3 (regulator of G protein signaling 3)
- ZMYND8 (zinc finger MYND-type containing 8)
- RECQL4 (RecQ like helicase 4)
- MPLKIP (M-phase specific PLK1 interacting protein)
- PPP1R9A (protein phosphatase 1 regulatory subunit 9A)
- FRMD6 (FERM domain containing 6)
- POLK (DNA polymerase kappa)
- CFAP410 (cilia and flagella associated protein 410)
- THAP9 (THAP domain containing 9)
- CBX4 (chromobox 4)
- PDZK1 (PDZ domain containing 1)
- RBM14-RBM4 (RBM14-RBM4 readthrough)
- TYW3 (tRNA-yW synthesizing protein 3 homolog)
- CERK (ceramide kinase)
- PLD1 (phospholipase D1)
- ARRDC1 (arrestin domain containing 1)
- GLRA2 (glycine receptor alpha 2)
- ZNF696 (zinc finger protein 696)
- MTMR9 (myotubularin related protein 9)
- KCTD2 (potassium channel tetramerization domain containing 2)
- PIP5K1A (phosphatidylinositol-4-phosphate 5-kinase type 1 alpha)
- MTMR6 (myotubularin related protein 6)
- PTPN4 (protein tyrosine phosphatase non-receptor type 4)
- PPP1R10 (protein phosphatase 1 regulatory subunit 10)
- CDC42BPA (CDC42 binding protein kinase alpha)
- CTC1 (CST telomere replication complex component 1)
- REPIN1 (replication initiator 1)

Set: KCTD17
